# Rap protein signal transduction

Organism: Xenopus laevis
Source: Gene Ontology annotations
Aspect: biological process
Evidence codes: IEA electronic annotation

An intracellular signaling cassette in which a small monomeric GTPase of the Rap subfamily relays a signal.

Genes annotated directly: acts upstream of or within, IEA (10):
- rap1a.S (RAP1A, member of RAS oncogene family S homeolog)
- rap2c.S (RAP2C, member of RAS oncogene family S homeolog)
- rap2b.S (RAP2B, member of RAS oncogene family S homeolog)
- rap2b.L (RAP2B, member of RAS oncogene family L homeolog)
- rap1a.L (RAP1A, member of RAS oncogene family L homeolog)
- rap1b.L (RAP1B, member of RAS oncogene family L homeolog)
- rap1b.S (RAP1B, member of RAS oncogene family S homeolog)
- rap2c.L (RAP2C, member of RAS oncogene family L homeolog)
- rap2a.S (RAP2A, member of RAS oncogene family S homeolog)
- rap2a.L (RAP2A, member of RAS oncogene family L homeolog)

Identifier: GO:0032486
Parent terms: is a small GTPase-mediated signal transduction
